Organism: Rattus norvegicus
Source: Rat Genome Database disease ontology annotations
Evidence codes: ISO sequence orthology

Genes annotated directly (1):
- Sdhaf2 (succinate dehydrogenase complex assembly factor 2): ISO from CTD; ISO from OMIM; ISO from ClinVar PMID:16199547

Disease: pheochromocytoma/paraganglioma syndrome 2
A paraganglioma characterized by the development of neuroendocrine tumors, usually in adulthood that has material_basis_in heterozygous mutation in the SDHAF2 gene.
Identifier: DOID:0061217
Synonyms: familial glomus tumors 2; Paragangliomas 2; PGL2; PPGL2
Parent terms: is a Hereditary Paraganglioma-Pheochromocytoma Syndromes
